error-prone translesion synthesis
Aspergillus nidulans FGSC A4, Gene Ontology annotations

The conversion of DNA-damage induced single-stranded gaps into large molecular weight DNA after replication by using a specialized DNA polymerase or replication complex to insert a defined nucleotide across the lesion. This process does not remove the replication-blocking lesions and causes an increase in the endogenous mutation level. For example, in E. coli, a low fidelity DNA polymerase, pol V, copies lesions that block replication fork progress. This produces mutations specifically targeted to DNA template damage sites, but it can also produce mutations at undamaged sites.

Identifier: GO:0042276
Synonyms: mutagenic PRR
Parent terms: is a translesion synthesis
Aspect: biological process
Evidence codes: IBA biological aspect of ancestor; IEA electronic annotation

Genes annotated directly (3):
- ANIA_03909 (putative DNA damage repair protein Mus42): involved in, IBA; IEA
- ANIA_04678 (DNA-directed DNA polymerase eta): involved in, IBA; IEA
- ANIA_06298 (uncharacterized protein): involved in, IEA

Genes annotated directly: involved in, IBA (4):
- ANIA_10470 (DNA-directed DNA polymerase delta subunit POL31)
- ANIA_04789 (DNA-directed DNA polymerase zeta catalytic subunit REV3)
- ANIA_03373 (Y-family DNA polymerase)
- ANIA_07439 (DNA polymerase epsilon noncatalytic subunit)
